# ZNF385C (zinc finger protein 385C)

Organism: Homo sapiens
Source: ChEA3 tissue library, retina
Content: genes co-expressed with the factor in samples of this tissue

Co-expressed genes (300):
ST8SIA5, KSR2, ZNF585A, SCAND2P, CACNA1D, LASP1NB, GPR26, NDP, NTRK3, SCD5, CSMD1, CACNA1C, CDKL5, RNFT2, ZNF333, PHACTR3, SLC13A5, SHANK1, LYPD5, ADCY2, GRM7, CACNA1A, KCNC4, CECR7, ASGR1,
MEI1, RP11-111M22.2, CFAP221, CCDC180, ATP1A4, ZNF829, RPS6KA5, ZNF470, ZNF44, LRRC36, GRIN2B, SLC4A1AP, DACT3, KASH5, RFTN2, CLK3, BCAS3, TLR7, UNC80, DNAH10, DMAC2L, GABRB2, ZNF493, CACNB4, LINS1,
SULT1C5P, ZNF445, AK9, ZNF506, DGKB, ELMO1, SLC35F4, DLGAP3, RP11-515E23.1, HINFP, CFAP251, ZNF585B, RP11-468O2.1, KCNJ5, COL28A1, GOLGA6L7, TBC1D32, IGF1, PIK3R5, ZNF568, ADCYAP1R1, PDE1B, KLHL6, TPTE2, THUMPD1,
RP11-421K23.1, ZNF480, DISP2, GPR137C, LSAMP, NOS1, PKD1L1, SLC1A6, MTCO3P17, DNAH9, AMN1, CALB1, PAAF1, RP11-368M16.3, SEL1L2, ZNF37A, CDH26, OR1E2, MCM9, SPINK9, USP41P, LRRC77P, AP4S1, AP3B2, FAM228B,
VWA7, FUT3, ASB4, OPRM1, KPNA5, GLDN, TBCK, SCRG1, ZBTB8B, PPM1K, ACSM5P1, CD101, SPATA2P1, LRRC57, MAGI2, RP11-169D4.4, CDH8, UPB1, KIN, AC024560.3, SHISAL2A, NIBAN3, ITGAL, C12orf76, KRT26,
CYP46A1, KLK3, CLDN5, RP11-460G11.2, DIPK2B, TAMM41, MYO18B, CSTPP1, ABCB4, ZNF667, DNAH6, CD86, CEACAM22P, NAPG, WHAMMP2, OR1C1, ZNF793, TCEANC, MUC5B, NME7, SEPTIN7P2, GABPB2, CIMIP5, ABHD12B, FAM120C,
ZNF37BP, ZNF549, KIAA1328, MTND6P14, COL6A5, TNR, TDRD1, MPV17L, ZNF471, DDX25, TTC34, ORC4, ADAMTS4, FCGR2B, TAT, PRSS1, HYDIN, BDH1, CHIA, ASTN2, OR5BB1P, PRRG3, GLB1L3, ZNF19, STRC,
SLC9C2, MROH7, BTNL9, MTCYBP7, C2orf92, GLRA3, PLA2G7, TEX9, GTF2H5, SKINT1L, RP11-586D19.1, LHFPL5, FGF13, LL22NC03-80A10.11, KLF8, MTO1, CRYBB2P1, EFHC1, TARM1, SCN2B, LPAL2, CYP4A11, RP5-1000K24.2, ZDHHC15, OR7E94P,
ZNF286B, MTATP6P20, TMEM78, SEC14L6, HOXB13, SCML4, C3P1, MIR9-1HG, LY6G6E, SNTN, CXXC1P1, EFCAB12, ANKFN1, KCTD19, ZNF814, TRGV9, DPPA4, RP11-504P24.3, CEP43, GPRASP3P1, SPEF2, ENPP3, ZNF365, AGBL1, ANKEF1,
TPM3P9, TCAF2, AR, CA5A, ZNF571, CTSE, SIGLEC7, KIR3DX1, PRAM1, CTD-2554C21.2, PDE10A, KIR2DL3, RCSD1, CYP2B6, CTC-281F24.3, ZNF546, MPIG6B, ELAPOR1, MEP1B, RP11-104C4.6, ATAD3C, TDRD12, ITIH6, WHAMMP3, KCNJ6,
CYP17A1, ABO, RYR3, INTU, RP11-814E24.1, PIWIL1, ZNF429, RP11-375N15.1, FFAR4, SLC35E3, FLACC1, GPX6, FTO, GIMAP5, MX1, C12orf60, ZNF439, IL36B, PRKXP1, ITK, ZNF630, HECW1, SBSPON, REL, KIAA2012,
ZNF774, AL356289.1, PXMP4, ANXA13, PGBD4, HERC2P3, ZNF347, ABCA9, C5AR2, TTC7B, NEK5, CFAP54, AL596220.1, VWA3B, WDPCP, ASB3, FRK, ZNF556, NLRP8, GTF2IRD2, TMPRSS13, ANKS1B, CYP4F12, ATP9B, PXYLP1
